Organism: Homo sapiens
Source: miEAA, miRWalk GO mature

microRNAs (2):
hsa-miR-26b-5p hsa-miR-335-5p

microRNA set: GO0008502 melatonin receptor activity
